protein K6-linked deubiquitination
Macaca mulatta, Gene Ontology annotations

A protein deubiquitination process in which a K6-linked ubiquitin chain, i.e. a polymer of ubiquitin formed by linkages between lysine residues at position 6 of the ubiquitin monomers, is removed from a protein.

Identifier: GO:0044313
Parent terms: is a protein deubiquitination
Aspect: biological process
Evidence codes: IEA electronic annotation

Genes annotated directly (2):
- OTUD3 (OTU deubiquitinase 3): involved in, IEA
- USP30 (ubiquitin specific peptidase 30): involved in, IEA
